regulation of glucose import in response to insulin stimulus
Homo sapiens, Harmonizome dataset GO Biological Process Annotations

Any process that modulates the frequency, rate or extent of glucose import in response to insulin stimulus. (Gene Ontology, GO_2001273)

Link: http://amigo.geneontology.org/amigo/term/GO:2001273
Set type: biological process
Association: gene-biological process associations from curated gene annotations
Measurement: association by literature curation

Genes (11):
- PTPN11 (protein tyrosine phosphatase non-receptor type 11)
- PRKAA1 (protein kinase AMP-activated catalytic subunit alpha 1)
- IRS1 (insulin receptor substrate 1)
- C2CD5 (C2 calcium dependent domain containing 5)
- AKT2 (AKT serine/threonine kinase 2)
- NGFR (nerve growth factor receptor)
- MZB1 (marginal zone B and B1 cell specific protein)
- REPIN1 (replication initiator 1)
- PID1 (phosphotyrosine interaction domain containing 1)
- RARRES2 (retinoic acid receptor responder 2)
- FFAR3 (free fatty acid receptor 3)
